PMC2755611 F1
Homo sapiens, Enrichr library PFOCR Pathways 2023

Study: PMC2755611
Set type: genes read from a pathway figure of a published paper
Resource: https://pfocr.wikipathways.org/

Genes (9):
IGF1, PTEN, NRF1, SIRT2, RHEB, RAF1, TSC1, TSC2, SIRT1
